Organism: Homo sapiens
Source: Enrichr library Virus-Host PPI P-HIPSTer 2020
Set type: human proteins that interact, or are predicted to interact, with a virus or viral protein
Resource: http://phipster.org/

Genes (135):
LILRB1, RBMY1B, HNRNPA1L2, EIF4B, SBDS, RBM8A, NCBP1, GART, NTRK1, DYNLL1, VARS1, NONO, SRC, APP, HNRNPM, SPEN, SRSF10, RBM4, RBM10, CIRBP, TP53, HNRNPA2B1, LILRB2, NPM1, TTN,
B2M, ITGA4, PTBP3, TRNAU1AP, BRD4, CTNNB1, MATR3, RBMXL3, GABARAP, KIR3DS1, SNRPB2, PFAS, CSNK2A1, SFN, SRSF3, UPF2, SART3, SRSF9, TUBB, ARHGEF4, HNRNPR, YWHAQ, YWHAH, HNRNPC, SRSF2,
NOL8, BRCA1, RBMY1A1, MSN, YY1, YWHAB, LRRK2, CELF6, EWSR1, TRIB3, GSK3B, EEF1D, GRSF1, RBMY1D, STAT1, EGFR, BAG3, PABPC4, RBM27, HNRNPA0, RBFOX2, TIAL1, YWHAZ, YWHAG, NUCLEOLIN,
RBMY1E, UPF3B, LARP7, EFTUD2, EZR, GRB2, HNRNPA1, PABPC1, RBM42, PABPC4L, SRSF12, U2AF2, PTBP2, FHL2, SYVN1, HSP90AA1, UBD, RBM25, HNRNPH2, RCAN1, FUBP1, SREK1, RBMS1, PCBP1, RDM1,
VCAM1, RPL24, RBM45, SYNCRIP, SUPT5H, RPS20, SAFB, SFPQ, TRAF6, FN1, RBM38, ARRB2, PTBP1, CD8A, EIF3G, SF3B6, RBM20, CELF5, YWHAE, CDK2, STAT3, HNRNPA3, TARS1, ESR1, ATM,
TRMT2A, UBE2G2, EEF2, SRSF1, SUMO2, EP300, TRIM28, SRSF5, CELF1, ELAVL1

Gene set: Human papillomavirus type 32 early protein (gene: E2)
